microRNA set: Erythropoietin activates STAT5
Species: Homo sapiens
Database: miEAA, miRPathDB Reactome mature

microRNAs (6):
hsa-miR-125b-5p, hsa-miR-135a-5p, hsa-miR-4731-3p, hsa-miR-4763-5p, hsa-miR-4801, hsa-miR-6894-3p
